Organism: Homo sapiens
Source: Harmonizome dataset Sanger Dependency Map Cancer Cell Line Proteomics
Set type: cell line
Association: gene-cell line associations by differential expression of genes across cell lines
Measurement: protein expression by mass spectrometry

Higher abundance (98):
NEXN TPM1 RAB5C RAB23 LONP2 TMEM259 CYB5R3 GCLC HEATR1 TPM2 DNAJC17 AMIGO2 RPS16 LOC105373020 RAB3B ALMS1 SNF8 TXNIP VKORC1 TEX10 ARF6 RPS9 DPM1 SEC61G DHCR24
ILF2 KRT77 RAB15 PPIP5K2 TMEM109 ALCAM BNIP3L ALDH1A2 CALD1 MYH14 FADS2 RPL27 KIF20B PGRMC2 DPM3 P4HA1 SF3B3 MTFMT CPA4 NAT14 ARL8A ATAD3B RSL1D1 GYS1 LOX
FN1 RAP1A TMEM165 TMEM214 OSBPL8 ERCC5 PDK1 NT5DC2 ADD3 CCDC81 EMG1 DHX15 AFAP1 CENPF CSNK2A2 ERVK3-1 TFAP4 MARCKS SLC2A1 MPI WDR48 PNKD FAM162A EIF4A3 ALDH1B1
SCD5 MXRA7 KTI12 IFT122 RTN4 SHROOM3 RAB35 RPGRIP1L FDFT1 KDM3B RPL18A BAZ2A BNIP3 SF3B1 LMO7 LYRM2 COL1A1 ACTA1 ASXL3 GNB4 POLR3A ATP2B3 SLC6A16

Lower abundance (98):
- CSTB (cystatin B)
- PLAT (plasminogen activator, tissue type)
- UBE3A (ubiquitin protein ligase E3A)
- TSC22D4 (TSC22 domain family member 4)
- UBA3 (ubiquitin like modifier activating enzyme 3)
- MOB4 (MOB family member 4, phocein)
- DCAF7 (DDB1 and CUL4 associated factor 7)
- WDR54 (WD repeat domain 54)
- RAB34 (RAB34, member RAS oncogene family)
- HSP90AB4P (heat shock protein 90 alpha family class B member 4, pseudogene)
- PAAF1 (proteasomal ATPase associated factor 1)
- NDFIP1 (Nedd4 family interacting protein 1)
- IRF3 (interferon regulatory factor 3)
- SCOC (short coiled-coil protein)
- CDK5RAP1 (CDK5RAP1 mitochondrial tRNA methylthiotransferase)
- PLS1 (plastin 1)
- TUBB4A (tubulin beta 4A class IVa)
- RAB6A (RAB6A, member RAS oncogene family)
- TPX2 (TPX2 microtubule nucleation factor)
- UQCC1 (ubiquinol-cytochrome c reductase complex assembly factor 1)
- FOXK1 (forkhead box K1)
- NDUFS6 (NADH:ubiquinone oxidoreductase subunit S6)
- USP8 (ubiquitin specific peptidase 8)
- DCUN1D1 (defective in cullin neddylation 1 domain containing 1)
- RABGAP1 (RAB GTPase activating protein 1)
- FANCD2 (FA complementation group D2)
- STAT2 (signal transducer and activator of transcription 2)
- GATAD2A (GATA zinc finger domain containing 2A)
- CBL (Cbl proto-oncogene)
- COPS7B (COP9 signalosome subunit 7B)
- ARPP19 (cAMP regulated phosphoprotein 19)
- FCF1 (FCF1 rRNA-processing protein)
- RPA1 (replication protein A1)
- NFKB1 (nuclear factor kappa B subunit 1)
- SUPT4H1 (SPT4 homolog, DSIF elongation factor subunit)
- BSDC1 (BSD domain containing 1)
- SNRNP27 (small nuclear ribonucleoprotein U4/U6.U5 subunit 27)
- CBLB (Cbl proto-oncogene B)
- ABCF3 (ATP binding cassette subfamily F member 3)
- ATP13A3 (ATPase 13A3)
- MTG1 (mitochondrial ribosome associated GTPase 1)
- UAP1L1 (UDP-N-acetylglucosamine pyrophosphorylase 1 like 1)
- DPF2 (double PHD fingers 2)
- HDAC1 (histone deacetylase 1)
- LRRC1 (leucine rich repeat containing 1)
- ULBP2 (UL16 binding protein 2)
- DIAPH1 (diaphanous related formin 1)
- PDHX (pyruvate dehydrogenase complex component X)
- SUPT6H (SPT6 homolog, histone chaperone and transcription elongation factor)
- THUMPD1 (THUMP domain 1 NAT10 acetyltransferase adaptor)
- KRABD3 (KRAB domain containing 3)
- NOP10 (NOP10 ribonucleoprotein)
- CHORDC1 (cysteine and histidine rich domain containing 1)
- UQCRH (ubiquinol-cytochrome c reductase hinge protein)
- AKAP8L (A-kinase anchoring protein 8 like)
- PRDX2 (peroxiredoxin 2)
- TRAJ9 (T cell receptor alpha joining 9)
- YTHDF2 (YTH N6-methyladenosine RNA binding protein F2)
- IRF2BPL (interferon regulatory factor 2 binding protein like)
- AKAP9 (A-kinase anchoring protein 9)
- PRPSAP1 (phosphoribosyl pyrophosphate synthetase associated protein 1)
- CDC26 (cell division cycle 26)
- PHF3 (PHD finger protein 3)
- TSLIG2 (tRNA splicing ligase complex subunit 2)
- PITHD1 (PITH domain containing 1)
- HSD17B8 (hydroxysteroid 17-beta dehydrogenase 8)
- RNASEL (ribonuclease L)
- WAC (WW domain containing adaptor with coiled-coil)
- ITGB6 (integrin subunit beta 6)
- NFATC2IP (nuclear factor of activated T cells 2 interacting protein)
- PPP1R13L (protein phosphatase 1 regulatory subunit 13 like)
- PIEZO1 (piezo type mechanosensitive ion channel component 1 (Er blood group))
- LIG3 (DNA ligase 3)
- DAP (death associated protein)
- EFEMP1 (EGF-like fibulin extracellular matrix protein 1)
- EIF2B2 (eukaryotic translation initiation factor 2B subunit beta)
- UBE2R2 (ubiquitin conjugating enzyme E2 R2)
- NEK5 (NIMA related kinase 5)
- CORO7 (coronin 7)
- SPDL1 (spindle apparatus coiled-coil protein 1)
- B2M (beta-2-microglobulin)
- ZNF592 (zinc finger protein 592)
- SCAF1 (SR-related CTD associated factor 1)
- TTC4 (tetratricopeptide repeat domain 4)
- TAF4 (TATA-box binding protein associated factor 4)
- NR3C1 (nuclear receptor subfamily 3 group C member 1)
- BPTF (bromodomain PHD finger transcription factor)
- PNPO (pyridoxamine 5'-phosphate oxidase)
- CLASP2 (cytoplasmic linker associated protein 2)
- OPLAH (5-oxoprolinase, ATP-hydrolysing)
- RAD23A (RAD23 nucleotide excision repair protein A)
- LEO1 (LEO1 component of Paf1/RNA polymerase II complex)
- TP53RK (TP53 regulating kinase)
- SH3GLB2 (SH3 domain containing GRB2 like, endophilin B2)
- NUP50 (nucleoporin 50)
- AGAP3 (ArfGAP with GTPase domain, ankyrin repeat and PH domain 3)
- CAMK2G (calcium/calmodulin dependent protein kinase II gamma)
- MAPRE3 (microtubule associated protein RP/EB family member 3)

Set: GI-ME-N
cell line derived from Neuroblastoma Metastasis (Cell Model Passports, SIDM00227)
Link: https://cellmodelpassports.sanger.ac.uk/passports/SIDM00227
